Organism: Homo sapiens
Source: miEAA, miRBase Cluster precursor

microRNAs (3):
hsa-mir-105-1, hsa-mir-105-2, hsa-mir-767

microRNA set: chrX 152392219 152394492
